# spermatocyte

Organism: Caenorhabditis elegans
Source: Alliance of Genome Resources curated wild-type expression

A cell which gives rise to spermatids by meiosis.

Genes expressed here (33):
- catp-7 (Cation-transporting ATPase): (Nematoda Life Stage, expression assay) PMID:29547664
- cdc-48.1 (Transitional endoplasmic reticulum ATPase homolog 1): (Nematoda Life Stage, in situ reporter) PMID:16701565; (Nematoda Life Stage, in situ reporter) PMID:19773360
- ced-4 (Cell death protein 4): (Nematoda Life Stage, immunohistochemistry) PMID:21886181; (Nematoda Life Stage, immunohistochemistry) PMID:10231789
- comp-1 (Protein kinase domain-containing protein): (Nematoda Life Stage, in situ reporter) PMID:25789512
- csr-1 (Piwi domain-containing protein): (Nematoda Life Stage, immunohistochemistry) PMID:24360276
- fer-1 (C2 domain-containing protein;Sperm vesicle fusion protein fer-1): (Nematoda Life Stage, RNA in situ) PMID:9175703
- gskl-1 (Protein kinase domain-containing protein;Putative serine/threonine-protein kinase gskl-1): (Nematoda Life Stage, expression assay) PMID:35635101
- him-3 (HORMA domain-containing protein): (Nematoda Life Stage, immunohistochemistry) PMID:10485848
- inx-11 (Innexin;Innexin-11): (Nematoda Life Stage, in situ reporter) PMID:19621339
- inx-12 (Innexin-12): (Nematoda Life Stage, in situ reporter) PMID:19621339
- inx-14 (Innexin-14): (Nematoda Life Stage, immunohistochemistry) PMID:25195067
- inx-21 (Innexin): (Nematoda Life Stage, immunohistochemistry) PMID:25195067
- inx-22 (Innexin): (Nematoda Life Stage, immunohistochemistry) PMID:25195067
- inx-8 (Innexin-8): (Nematoda Life Stage, immunohistochemistry) PMID:25195067
- inx-9 (Innexin): (Nematoda Life Stage, immunohistochemistry) PMID:25195067
- mip-1 (HTH OST-type domain-containing protein): (Nematoda Life Stage, expression assay) PMID:34223818
- mip-2 (HTH OST-type domain-containing protein): (Nematoda Life Stage, expression assay) PMID:34223818
- msp-3 (Major sperm protein 3): (Nematoda Life Stage, RNA in situ) PMID:27257608
- nhr-23 (Nuclear hormone receptor family member nhr-23): (newly molted young adult hermaphrodite Ce, expression assay) PMID:37854098; (Nematoda Life Stage, expression assay) PMID:33060131
- nsph-2 (Nematode Specific Peptide family): (Nematoda Life Stage, immunohistochemistry) PMID:34316545
- peel-1 (uncharacterized protein): (Nematoda Life Stage, in situ reporter) PMID:21814493; (Nematoda Life Stage, RNA in situ) PMID:21814493
- rmd-3 (Regulator of microtubule dynamics protein 1): (Nematoda Life Stage, immunohistochemistry) PMID:40838123
- rmd-6 (Regulator of microtubule dynamics protein 1): (Nematoda Life Stage, immunohistochemistry) PMID:40838123
- snf-10 (Transporter): (Nematoda Life Stage, in situ reporter) PMID:24929237
- spe-18 (Prion-like-(Q/N-rich)-domain-bearing protein): (Nematoda Life Stage, immunohistochemistry) PMID:33558389
- spe-26 (Spermatocyte protein spe-26): (Nematoda Life Stage, RNA in situ) PMID:7744249
- spe-27 (Spermatocyte protein spe-27): (Nematoda Life Stage, RNA in situ) PMID:8722776
- spe-5 (V-type proton ATPase subunit B 2): (Nematoda Life Stage, immunohistochemistry) PMID:22446317
- spe-8 (Spermatocyte protein spe-8): (Nematoda Life Stage, in situ reporter) PMID:25022984
- ubxn-1 (UBX domain-containing protein 1): (Nematoda Life Stage, immunohistochemistry) PMID:20977550
- ubxn-2 (SEP domain-containing protein;UBX domain-containing protein;UBX domain-containing protein 2): (Nematoda Life Stage, immunohistochemistry) PMID:20977550
- ubxn-3 (UBX domain-containing protein 3): (Nematoda Life Stage, immunohistochemistry) PMID:20977550
- zipt-7.1 (Zinc transporter zipt-7.1): (Nematoda Life Stage, in situ reporter) PMID:29879108

Further genes annotated to more specific terms (4):
- ife-1 (Eukaryotic translation initiation factor 4E-1;eIF-4F 25 kDa subunit)
- set-17 (Histone-lysine N-methyltransferase set-17)
- spe-15 (Myosin VI cargo binding domain-containing protein;Myosin motor domain-containing protein)
- vbh-1 (RNA helicase)

Identifier: WBbt:0006799
Parent terms: is a germ cell
Child terms with annotated genes: primary spermatocyte (4); secondary spermatocyte (3)
